Relations of Homo sapiens FRS3 in curated interaction databases, through Pathway Commons

FRS3 interacts with ACTMAP (IntAct/BioGRID) [PMID 32296183]; ADAMTSL4 (IntAct/BioGRID) [PMID 25416956]; AKAP8L (IntAct) [PMID 32296183]; ANAPC11 (IntAct/BioGRID) [PMID 32296183]; ANKRD55 (IntAct/BioGRID) [PMID 32296183]; ATF3 (HPRD) [PMID 16169070]; ATP23 (IntAct/BioGRID) [PMID 32296183]; AURKA (HPRD) [PMID 14602875]; AURKB (HPRD) [PMID 14602875]; BLZF1 (IntAct/BioGRID) [PMID 32296183]; BMPR2 (BioGRID/HPRD) [PMID 15188402]; C22orf39 (IntAct/BioGRID) [PMID 32296183]; CATSPER1 (IntAct/BioGRID) [PMID 32296183]; CBL (BioGRID) [PMID 23279575]; CBY2 (IntAct/BioGRID) [PMID 25416956]; CCDC33 (BioGRID) [PMID 32296183]; CCN3 (IntAct/BioGRID) [PMID 32296183]; CD2AP (BioGRID) [PMID 23279575]; CDPF1 (IntAct/BioGRID) [PMID 32296183]; CFAP68 (IntAct/BioGRID) [PMID 32296183]; COL8A1 (IntAct/BioGRID) [PMID 32296183]; COPS3 (IntAct/BioGRID) [PMID 32296183]; CREB5 (IntAct/BioGRID) [PMID 32296183]; CYSRT1 (IntAct/BioGRID) [PMID 32296183]; DCDC2B (IntAct/BioGRID) [PMID 32296183].
FRS3 interacts with DDX5 (BioGRID) [PMID 25814554]; DMRT3 (IntAct/BioGRID) [PMID 32296183]; DPEP2NB (IntAct/BioGRID) [PMID 32296183]; ECM1 (IntAct/BioGRID) [PMID 32296183]; ELAVL1 (BioGRID) [PMID 19322201]; ERBB2 (BioGRID) [PMID 23279575]; ESM1 (IntAct/BioGRID) [PMID 32296183]; FGFR1 (BIND/BioGRID/HPRD) [PMID 9660748, 10629055]; GATA1 (IntAct/BioGRID) [PMID 25416956, 32296183]; GPRIN2 (BioGRID) [PMID 32296183]; GRB14 (IntAct/BioGRID) [PMID 25814554]; GRB2 (HPRD) [PMID 11432792]; HCK (IntAct/BioGRID) [PMID 25814554]; HOXA1 (IntAct/BioGRID) [PMID 32296183]; HOXD12 (IntAct/BioGRID) [PMID 32296183]; ID2 (IntAct/BioGRID) [PMID 32296183]; ID3 (IntAct/BioGRID) [PMID 32296183]; IKZF3 (IntAct/BioGRID) [PMID 32296183]; INCA1 (IntAct/BioGRID) [PMID 32296183]; ISY1 (IntAct/BioGRID) [PMID 32296183]; ITGB1 (BIND) [PMID 10629055]; KARS1 (IntAct/HPRD) [PMID 16169070]; KATNBL1 (IntAct/BioGRID) [PMID 32296183]; KCNJ5-AS1 (IntAct/BioGRID) [PMID 32296183]; KIAA0408 (IntAct/BioGRID) [PMID 32296183].
FRS3 interacts with KPRP (IntAct/BioGRID) [PMID 32296183]; KRT31 (IntAct/BioGRID) [PMID 32296183]; KRT33B (IntAct/BioGRID) [PMID 32296183]; KRT34 (IntAct/BioGRID) [PMID 32296183]; KRT35 (IntAct/BioGRID) [PMID 32296183]; KRT76 (IntAct/BioGRID) [PMID 32296183]; KRTAP1-1 (IntAct/BioGRID) [PMID 32296183]; KRTAP10-8 (IntAct/BioGRID) [PMID 32296183]; KRTAP11-1 (IntAct/BioGRID) [PMID 32296183]; KRTAP3-1 (IntAct/BioGRID) [PMID 32296183]; KRTAP3-2 (IntAct/BioGRID) [PMID 32296183]; KRTAP6-2 (IntAct/BioGRID) [PMID 32296183]; LINGO1 (IntAct/BioGRID) [PMID 32296183]; LRRC18 (IntAct/BioGRID) [PMID 32296183]; MAPK1 (HPRD) [PMID 15485655]; MATK (IntAct/BioGRID) [PMID 25814554]; MBD3L1 (IntAct/BioGRID) [PMID 32296183]; MIIP (IntAct/BioGRID) [PMID 32296183]; NADSYN1 (IntAct/BioGRID) [PMID 32296183]; NBPF19 (BioGRID) [PMID 32296183]; NDC80 (HPRD) [PMID 14602875, 14699129]; NOTCH2NLA (IntAct/BioGRID) [PMID 25416956, 32296183]; NOTCH2NLC (IntAct) [PMID 32296183]; NTRK1 (BIND/HPRD) [PMID 10629055]; NUMB (IntAct/BioGRID) [PMID 25814554].
FRS3 interacts with PCSK5 (IntAct/BioGRID) [PMID 32296183]; PDLIM7 (IntAct/BioGRID) [PMID 32296183]; PIH1D2 (IntAct/BioGRID) [PMID 32296183]; PIK3R3 (IntAct/BioGRID) [PMID 25814554]; PLB1 (IntAct/BioGRID) [PMID 32296183]; PLLP (IntAct/BioGRID) [PMID 32296183]; PLSCR1 (IntAct/BioGRID) [PMID 25416956]; POF1B (IntAct/BioGRID) [PMID 32296183]; PRDM6 (IntAct/BioGRID) [PMID 32296183]; PRKCI (BIND/HPRD) [PMID 10383403]; PTPN11 (IntAct/HPRD) [PMID 11432792]; RFX6 (IntAct/BioGRID) [PMID 25416956, 32296183]; RIMBP3 (IntAct) [PMID 32296183]; RIMBP3C (BioGRID) [PMID 32296183]; RND1 (HPRD) [PMID 15738000]; SAXO4 (IntAct/BioGRID) [PMID 32296183]; SCNM1 (IntAct/BioGRID) [PMID 32296183]; SH2B1 (IntAct/BioGRID) [PMID 25814554]; SH3KBP1 (BioGRID) [PMID 23279575]; SHANK3 (IntAct/BioGRID) [PMID 21653829]; SLAIN1 (IntAct/BioGRID) [PMID 32296183]; SLC22A18AS (IntAct/BioGRID) [PMID 32296183]; SOCS4 (IntAct/BioGRID) [PMID 25814554]; SOCS6 (IntAct/BioGRID) [PMID 25814554]; SPAG8 (IntAct) [PMID 32296183].
FRS3 interacts with SPATA12 (IntAct/BioGRID) [PMID 32296183]; SPC24 (HPRD) [PMID 14699129]; SPC25 (HPRD) [PMID 14699129]; SPRY2 (IntAct/BioGRID) [PMID 25416956]; STH (IntAct/BioGRID) [PMID 32296183]; STK16 (IntAct/BioGRID) [PMID 32296183]; TCF4 (IntAct/BioGRID) [PMID 25416956]; TCP10L (IntAct/BioGRID) [PMID 32296183]; TGM7 (IntAct/BioGRID) [PMID 32296183]; TLE5 (IntAct/BioGRID) [PMID 25416956, 32296183]; TNS1 (IntAct/BioGRID) [PMID 25814554]; TRAF4 (IntAct/BioGRID) [PMID 32296183]; TRIP6 (IntAct/BioGRID) [PMID 25416956, 32296183]; TSC1 (IntAct/BioGRID) [PMID 32296183]; TSGA10IP (IntAct/BioGRID) [PMID 32296183]; TSPAN4 (IntAct/BioGRID) [PMID 32296183]; UNKL (IntAct/BioGRID) [PMID 32296183]; VASP (IntAct/BioGRID) [PMID 25814554]; VGLL3 (IntAct/BioGRID) [PMID 32296183]; WDR83 (IntAct/BioGRID) [PMID 32296183]; WWOX (IntAct/BioGRID) [PMID 32296183]; YPEL3 (BioGRID) [PMID 32296183]; ZFP90 (IntAct) [PMID 32296183]; ZMIZ2 (IntAct/BioGRID) [PMID 32296183]; ZNF124 (IntAct/BioGRID) [PMID 32296183].
FRS3 interacts with ZNF417 (IntAct/BioGRID) [PMID 32296183]; ZNF438 (IntAct/BioGRID) [PMID 32296183]; ZNF446 (IntAct/BioGRID) [PMID 32296183]; ZNF552 (IntAct/BioGRID) [PMID 32296183]; ZNF69 (IntAct/BioGRID) [PMID 32296183]; ZSCAN30 (IntAct/BioGRID) [PMID 32296183].